Relations of Homo sapiens SLC4A1 in MSigDB transcription factor motif sets, through Pathway Commons

SLC4A1 has its expression controlled by FOXF2; FOXO4; GATA1; GATA3; GTF3A; LEF1; LMO2; PAX4; REPIN1; SOX9; SREBF1; TCF3; ZBTB18; ZIC1.